Organism: Mus musculus
Source: miEAA, miRWalk GO mature

microRNAs (7):
- mmu-miR-136-5p
- mmu-miR-30e-5p
- mmu-miR-7b-5p
- mmu-miR-340-5p
- mmu-miR-324-3p
- mmu-miR-149-5p
- mmu-miR-758-3p

microRNA set: GO0097104 postsynaptic membrane assembly
